CNOT1
Homo sapiens, miEAA, NPInter mature

microRNAs (81):
hsa-miR-1302 hsa-miR-33b-3p hsa-miR-3153 hsa-miR-4298 hsa-miR-22-3p hsa-miR-1251-5p hsa-miR-512-3p hsa-miR-641 hsa-miR-607 hsa-miR-655-3p hsa-miR-769-3p hsa-miR-378b hsa-miR-130b-3p hsa-miR-378a-5p hsa-miR-665 hsa-miR-93-3p hsa-miR-145-3p hsa-miR-193b-3p hsa-miR-374c-5p hsa-miR-762 hsa-miR-330-3p hsa-miR-378h hsa-miR-541-3p hsa-miR-548g-3p hsa-miR-888-3p
hsa-miR-378d hsa-miR-711 hsa-miR-613 hsa-miR-214-5p hsa-miR-9-3p hsa-miR-615-3p hsa-miR-877-3p hsa-miR-26a-2-3p hsa-miR-519c-3p hsa-miR-520d-3p hsa-miR-548a-3p hsa-miR-143-3p hsa-miR-548f-3p hsa-miR-379-3p hsa-miR-361-3p hsa-miR-299-3p hsa-miR-335-3p hsa-miR-3129-5p hsa-miR-29a-5p hsa-miR-1-3p hsa-miR-7-2-3p hsa-miR-519e-3p hsa-miR-378i hsa-miR-766-3p hsa-miR-892b
hsa-miR-493-5p hsa-miR-206 hsa-miR-26a-1-3p hsa-miR-326 hsa-miR-378c hsa-miR-224-5p hsa-miR-338-3p hsa-miR-519b-3p hsa-miR-3160-3p hsa-miR-103a-2-5p hsa-miR-4320 hsa-miR-223-3p hsa-miR-519a-3p hsa-miR-378e hsa-miR-488-3p hsa-miR-129-2-3p hsa-miR-454-3p hsa-miR-3122 hsa-miR-23a-3p hsa-miR-221-3p hsa-miR-524-3p hsa-miR-582-3p hsa-miR-670-5p hsa-miR-744-3p hsa-miR-422a
hsa-miR-3119 hsa-miR-517-5p hsa-miR-548e-3p hsa-miR-29b-2-5p hsa-miR-378f hsa-miR-624-3p
